# Primary Amyloidosis

Organism: Homo sapiens
Source: Enrichr library PhenGenI Association 2021
Set type: genes mapped to variants associated with a trait
Resource: https://www.ncbi.nlm.nih.gov/gap/phegeni

Genes (13):
- CBX7 (chromobox 7)
- CCND1 (cyclin D1)
- CLMP (CXADR like cell adhesion molecule)
- DNAH11 (dynein axonemal heavy chain 11)
- FBRS (fibrosin)
- MIR4493 (microRNA 4493)
- PLA2G2A (phospholipase A2 group IIA)
- PLA2G2E (phospholipase A2 group IIE)
- PRR14 (proline rich 14)
- SMARCD3 (SWI/SNF related BAF chromatin remodeling complex subunit D3)
- SRP54-AS1 (SRP54 antisense RNA 1)
- TNFRSF13B (TNF receptor superfamily member 13B)
- ULK4 (unc-51 like kinase 4)
